Organism: Danio rerio
Source: Gene Ontology annotations
Aspect: biological process
Evidence codes: IBA biological aspect of ancestor; ISS sequence or structural similarity

Genes annotated directly (2):
- stac (SH3 and cysteine rich domain): involved in, IBA
- stac3 (SH3 and cysteine rich domain 3): involved in, ISS; IBA

Further genes annotated to more specific terms (1):
- cnsta (consortin, connexin sorting protein a)

GO term: positive regulation of protein localization to plasma membrane
Any process that activates or increases the frequency, rate or extent of protein localization to plasma membrane.
Identifier: GO:1903078
Synonyms: positive regulation of protein localisation in plasma membrane; positive regulation of protein localization in plasma membrane; up regulation of protein localisation in plasma membrane; up regulation of protein localization in plasma membrane; up regulation of protein localization to plasma membrane; up-regulation of protein localisation in plasma membrane
Parent terms: is a regulation of protein localization to plasma membrane; is a positive regulation of protein localization to cell periphery; is a positive regulation of protein localization to membrane
Regulates: positively regulates protein localization to plasma membrane
Child terms with annotated genes: positive regulation of Golgi to plasma membrane protein transport (1)
